Gene list: GOBP_TRANSCRIPTION_INITIATION_AT_RNA_POLYMERASE_III_PROMOTER
Species: Mus musculus
Database: MSigDB 2026.2.Mm, GO biological process
Description: transcription initiation at RNA polymerase III promoter
Exact source: GO:0006384

Members (25):
- Bdp1 (B double prime 1, subunit of RNA polymerase III transcription initiation factor IIIB)
- Crcp (calcitonin gene-related peptide-receptor component protein)
- Gtf3c1 (general transcription factor III C 1)
- Gtf3c2 (general transcription factor IIIC, polypeptide 2, beta)
- Gtf3c3 (general transcription factor IIIC, polypeptide 3)
- Gtf3c4 (general transcription factor IIIC, polypeptide 4)
- Gtf3c5 (general transcription factor IIIC, polypeptide 5)
- Gtf3c6 (general transcription factor IIIC, polypeptide 6, alpha)
- Polr1c (polymerase (RNA) I polypeptide C)
- Polr1d (polymerase (RNA) I polypeptide D)
- Polr2e (polymerase (RNA) II (DNA directed) polypeptide E)
- Polr2f (polymerase (RNA) II (DNA directed) polypeptide F)
- Polr2h (polymerase (RNA) II (DNA directed) polypeptide H)
- Polr2k (polymerase (RNA) II (DNA directed) polypeptide K)
- Polr2l (polymerase (RNA) II (DNA directed) polypeptide L)
- Polr3a (polymerase (RNA) III (DNA directed) polypeptide A)
- Polr3b (polymerase (RNA) III (DNA directed) polypeptide B)
- Polr3c (polymerase (RNA) III (DNA directed) polypeptide C)
- Polr3d (polymerase (RNA) III (DNA directed) polypeptide D)
- Polr3e (polymerase (RNA) III (DNA directed) polypeptide E)
- Polr3f (polymerase (RNA) III (DNA directed) polypeptide F)
- Polr3g (polymerase (RNA) III (DNA directed) polypeptide G)
- Polr3h (polymerase (RNA) III (DNA directed) polypeptide H)
- Polr3k (polymerase (RNA) III (DNA directed) polypeptide K)
- Snapc5 (small nuclear RNA activating complex, polypeptide 5)
